SNX9
Homo sapiens, Enrichr library BioPlex 2017

Set type: proteins that physically interact with the named protein or belong to its complex
Resource: http://bioplex.hms.harvard.edu/

Genes (15):
AP1B1 DPPA4 FCHSD1 DNM2 AURKA DNM3 DNM1 CPNE5 AP2A1 AP2A2 AP2B1 HNRNPK MLYCD AP2M1 SYNJ1
